Organism: Drosophila melanogaster
Source: FlyEnrichr library GO Biological Process GeneRIF
Set type: genes linked to the term through PubMed papers that mention both

Genes (16):
Or92a, Or42b, CRMP, pros, tll, sick, amos, dnc, EcR, Rx, Prosap, fru, Nlg2, ato, eya, GlyRS

Gene set: olfactory nerve development (GO:0021553)
